# D-loop DNA binding

Organism: Homo sapiens
Source: Gene Ontology annotations
Aspect: molecular function
Evidence codes: IDA direct assay; NAS non-traceable author statement

Binding to a DNA D-loop. A D-loop is a three-stranded DNA structure formed by the invasion of a single DNA strand that base pairs with one strand of duplex DNA, while the rest of the double-stranded DNA does not unwind.

Genes annotated directly (1):
- RAD51AP1 (RAD51 associated protein 1): enables, IDA PMID:17996711

Complexes and other annotated entities (1):
- SHOC1-SPO16-TEX11, meiotic recombination facilitating complex: enables, NAS PMID:30746471

Further genes annotated to more specific terms (4):
BLM POT1 RECQL4 WRN

Identifier: GO:0062037
Synonyms: DNA displacement loop binding
Parent terms: is a DNA secondary structure binding
Child terms with annotated genes: telomeric D-loop binding (4)
